# LRRC61

Organism: Homo sapiens
Source: miEAA, NPInter mature

microRNAs (15):
hsa-miR-519b-3p, hsa-miR-1909-3p, hsa-miR-516b-3p, hsa-miR-24-2-5p, hsa-miR-767-3p, hsa-miR-938, hsa-miR-519c-3p, hsa-miR-1178-3p, hsa-miR-129-2-3p, hsa-miR-665, hsa-miR-24-1-5p, hsa-miR-1233-3p, hsa-miR-129-1-3p, hsa-miR-125b-2-3p, hsa-miR-519a-3p
